# actinin binding

Organism: Homo sapiens
Source: Gene Ontology annotations
Aspect: molecular function
Evidence codes: EXP inferred from experiment; IBA biological aspect of ancestor; IDA direct assay; IEA electronic annotation; IMP mutant phenotype; IPI physical interaction; ISS sequence or structural similarity; NAS non-traceable author statement

Binding to actinin, any member of a family of proteins that crosslink F-actin.

Genes annotated directly (13):
- CSRP1 (cysteine and glycine rich protein 1): enables, IBA
- CSRP2 (cysteine and glycine rich protein 2): enables, IBA
- CSRP3 (cysteine and glycine rich protein 3): enables, IBA; IEA; ISS PMID:12507422
- MICALL2 (MICAL like 2): enables, IEA
- MYOZ1 (myozenin 1): enables, EXP (has input ACTN2) PMID:34049882; EXP (has input ACTN2; has input ACTN1) PMID:34049882; IMP (has input ACTN2) PMID:34049882; IPI with ACTN2 PMID:34049882
- NFKB1 (nuclear factor kappa B subunit 1): enables, IPI with ACTN4 (occurs in nucleus; occurs in podocyte) PMID:25411248
- PDLIM5 (PDZ and LIM domain 5): enables, ISS
- PKD2 (polycystin 2, transient receptor potential cation channel): enables, IDA PMID:15843396; IEA
- PKD2L1 (polycystin 2 like 1, transient receptor potential cation channel): enables, IEA
- PROM1 (prominin 1): enables, IDA PMID:18654668
- RELA (RELA proto-oncogene, NF-kB subunit): enables, IPI with ACTN4 (occurs in nucleus; occurs in podocyte) PMID:25411248; IEA
- TRPC5 (transient receptor potential cation channel subfamily C member 5): enables, IEA
- TTN (titin): enables, IPI with ACTN2 PMID:11846417; IDA PMID:9501083

Complexes and other annotated entities (1):
- Titin-Telethonin complex: enables, NAS PMID:16407954

Further genes annotated to more specific terms (24):
- RARA (retinoic acid receptor alpha)
- PTPRT (protein tyrosine phosphatase receptor type T)
- PDLIM4 (PDZ and LIM domain 4)
- PDLIM7 (PDZ and LIM domain 7)
- NRAP (nebulin related anchoring protein)
- SYNPO2 (synaptopodin 2)
- PDLIM1 (PDZ and LIM domain 1)
- PDLIM3 (PDZ and LIM domain 3)
- CACNA1D (calcium voltage-gated channel subunit alpha1 D)
- ADORA2A (adenosine A2a receptor)
- PRICKLE4 (prickle planar cell polarity protein 4)
- LDB3 (LIM domain binding 3)
- PPARG (peroxisome proliferator activated receptor gamma)
- DAG1 (dystroglycan 1)
- MAGI1 (membrane associated guanylate kinase, WW and PDZ domain containing 1)
- KCNA5 (potassium voltage-gated channel subfamily A member 5)
- MYPN (myopalladin)
- PDLIM2 (PDZ and LIM domain 2)
- MYOT (myotilin)
- KCNN2 (potassium calcium-activated channel subfamily N member 2)
- XIRP2 (xin actin binding repeat containing 2)
- PALLD (palladin, cytoskeletal associated protein)
- LRRC10 (leucine rich repeat containing 10)
- CACNA1C (calcium voltage-gated channel subunit alpha1 C)

Identifier: GO:0042805
Synonyms: capZ binding
Parent terms: is a cytoskeletal protein binding
Child terms with annotated genes: alpha-actinin binding (27)
